OBP1 binding targets (part 2 of 3)
Arabidopsis thaliana, Plant Cistrome DAP-seq (O'Malley et al. 2016)

Family: C2C2dof
Product: OBF binding protein 1
GEO sample: GSM1925193
Assay: DAP-seq on native, methylated leaf genomic DNA
Peaks: 23458
Target rule: peak summit from 1,000 bp upstream to 200 bp downstream of the gene start

Genes with a peak near their start, continued:
AT4G27450, AT5G48500, AT2G23321, AT2G33400, PRS2, CSLG2, AT4G04260, AT1G05290, AT2G36916, AT3G44220, AT5G26912, PHT1;5, ECA2, UBC22, PHT3;3, AT2G02400, AT5G64850, BXL1, DECOY, MAP70-2, AT5G63630, AT5G41250, HAC5, AT5G65590, AT4G17810,
AS1, AT4G39680, BGLU47, AT1G16635, AT5G20180, AT1G21835, AT3G49051, AT5G17980, AT5G10990, AT2G30650, AT1G31250, MEE55, AT1G15885, MSL5, AT3G12210, TAPX, AT5G46871, AT4G32960, DBP1, SEH, AT2G35540, AT5G38070, ETO1, AT1G77840, AT3G58380,
AT5G46300, SMT1, CYCB2;2, DUR, AT1G47670, AT3G25700, YSL8, AT1G69680, ATL4H, AT3G17500, AT2G21160, AT4G00270, AT5G01020, AT3G11405, AT5G56460, PLT2, PLA2-DELTA, ANNAT4, CAM1, WAK5, AT1G28760, RPL18, AT1G18660, AT2G37910, AT1G21810,
AT5G54585, AT5G04860, AT2G40560, AT5G45740, AT2G22520, ULT2, EMB1030, TT12, IAA29, AT5G48570, AT1G05805, AT5G55550, AT5G37840, AT1G04660, UBC35, AT5G01050, UMAMIT40, AT5G39770, AT3G58200, AGP31, AT1G27190, emb1138, AT2G34150, AT1G20540, AT3G19055,
AGO10, NIP2;1, RIN4, AT1G53645, AT3G62380, AT1G68585, AT4G27585, AT2G18590, AT3G50430, ATL9, AT5G48940, AT3G27027, AT1G02380, AT3G58210, PPI2, AT4G24050, GLN1.3, AT1G02650, NodGS, PP2-A1, AT5G02440, AARE, AT4G35360, EMB1444, AT5G26630,
TFIIB, AT3G03020, TGA9, AT3G25470, MIR395b, EMF1, SPPL4, AT2G37975, AT1G75890, AT1G59535, PRK, AT4G29770, GATA5, PGP1, AT5G26730, SNF4, AT2G16230, AT1G48530, ORP4A, AT4G17360, AT2G21670, AT3G57010, AT4G15420, AT3G57400, AT5G51110,
AT5G01440, RUP1, AT4G30250, AT2G42690, PDCB4, SYTB, AT4G31460, AT3G18940, ABCG40, AT5G48657, AT1G09250, AT4G17245, AT2G14878, ATDAD1, AT5G59460, AT3G50808, IMB1, AT2G37240, WAVH1, AT3G02620, AT5G04680, AT1G20910, CW9, MIR166f, SWEET4,
AT5G56880, GGT3, AT2G38250, AT5G48900, AT5G66631, EC1.4, FBA4, AT3G27884, AT3G56085, AT5G66817, AT1G07280, ERF104, TAR2, AT3G05741, EDA18, CYCA1;2, AT5G04780, AT2G23118, AT3G51980, AT1G65481, MST1, AT5G18490, AT2G27228, AT3G19540, AT4G11911,
DAG2, AT5G37160, AT3G29431, MIR839, AT1G65050, AT5G18475, AT3G16350, AT5G25240, HSP70, OBP3, MKP2, AT1G64235, AT5G08350, AT1G16520, NTL9, BEH3, AT3G46990, AT5G48650, AT5G28642, AT5G26731, AT2G25520, AT5G47980, RPL18AA, AT5G41640, AT3G09310,
AT1G63960, AT5G20060, AT3G60075, AT5G50012, AT2G14870, PUM9, RBCS3B, AT1G52320, AT5G19830, AT1G43005, AT1G27330, AT1G24030, AT3G59040, CYP72A11, AT4G25260, AT3G62080, AT4G08160, AT2G33620, AT4G02425, AT1G20170, AT1G33950, AT2G39910, AT3G56130, AT1G76810, RIP1,
FTSH6, GLX1, AT2G44000, CKX7, ELO3, AT1G07650, PIF3, AT3G12760, AT4G39840, GAPC2, ZFN1, AT2G25460, MEE21, IRX15-L, AT4G24030, AT4G24170, CRK14, AT5G18720, AT5G11870, PAP1, AT4G35510, FLN2, AT1G53163, SMP2, LNG1,
DGK7, MYB82, AT3G44280, AKR4C8, AT4G15160, ABCC11, AT5G10750, AT4G15460, AT2G22201, MLO6, DAR2, AT1G05320, NAC064, IBR5, AT5G51650, ETC1, AT1G11940, AT1G11362, AT3G50200, AT1G10095, AT4G37295, AT4G35370, TMKL1, AT1G74150, AT1G03220,
AT5G29624, AT3G66652, AT5G48385, AT5G53020, AT5G33370, AT3G46270, AT4G02540, PBD2, EMB2217, AT3G58150, AT1G35255, AT4G38380, RVE8, AT2G44310, AT2G16955, cdc2cAt, AT1G69790, PDF2.5, PELPK2, EXL7, AT1G77780, AT2G17540, PAP28, WRKY24, OPS,
SRO2, SK4, Tic32-IVa, WRKY57, AT1G56085, IDN2, AT2G38680, AT3G50800, AT3G61962, RKF1, AT1G75400, AT2G32000, AT5G50115, AT4G30620, AT5G56590, bZIP68, AT5G49040, AT5G39230, AT5G66560, CIPK1, AT2G30020, AT5G13720, TPI, AT1G31319, AT3G53010,
HAT1, AT3G04300, VEL1, AT3G17560, UMAMIT16-psi, POLGAMMA2, AT3G11880, HAT2, AT3G47210, AT4G04972, AT1G05910, AT1G63830, AT3G26450, AT5G49665, AT2G30050, AT4G39795, LOG3, ABO5, ACO2, AT4G02630, TBL11, ATWHY2, OLEO2, AT3G55240, MIR395e,
AT5G57580, AT2G38995, IDD11, AT5G24155, GEX1, AT1G50660, AT2G16240, SERK2, AT2G18930, SEU, AT3G60700, AT2G32885, MIR867, AT5G22310, AT5G62820, BSK8, AT3G48880, BRG2, AT3G23685, PECT1, HB-2, AT2G20740, AT1G73120, AT5G18510, ATMND1,
RAB8, SEC8, AT5G03990, AMT1;2, RABA4C, AT2G18876, AT1G22160, AT2G13463, AT5G09462, HA3, AT1G55530, IAA15, AT1G14040, AT1G43666, AT5G48675, AT4G19740, AT5G49215, NCLPP7, SUP, PGIP1, AT2G19540, MES18, AT3G27150, AT3G21620, NEK5,
RBP47A, AT2G16595, AT3G10880, GTA2, CRF1, AT1G19930, AT4G29035, BLH11, UCC2, AT5G06330, AT1G55170, AT5G42405, AT1G77810, AT3G33187, AT3G18930, CLPP3, AT5G24680, GSTF10, AT4G39600, AT2G28320, UBC29, VAL3, AT4G18850, TFL1, NAK,
AT3G58877, IQD29, AT3G07090, AT4G37660, RPSAb, AT5G51560, WAKL1, AT4G13820, LCBK2, AT1G62220, AT3G47160, SPS3F, AGO5, AT4G24025, CYP706A6, AT5G44910, LCR31, AT5G44005, AT3G44810, ABA4, AT3G18050, NRB4, AT1G58242, AT4G10740, AT5G40540,
PP2-A13, PDLP2, AT2G40910, AT5G64735, TRM7, RCI2A, AT1G64470, CRK3, AT2G27650, APK3, AT5G37560, AT1G78180, KEA4, SCAB1, AT2G37870, PNP-A, AT4G26950, AT2G32487, LDOX, AT5G08650, TUB5, ABCI9, MYB1, AT3G16660, AT4G36590,
AT5G49900, AT4G05060, AT3G57710, AT4G30130, EBF1, AT2G35820, TIP, LIP1, AT4G03230, AT2G46630, PKp3, AT1G26450, AT3G17261, AT5G08670, AT5G55855, AT1G18610, AGC1.7, GLOX1, AT5G04500, CRLK1, G1, SCP2, AT2G18530, AT3G25150, AT5G48490,
AT5G20610, RABG3c, MLP168, OFP2, B160, SGP1, UTR2, AT4G14060, AT1G65070, AT3G32940, AT3G23200, AT1G49310, PSD, FLA11, UPS1, AIR9, OZS1, RLP48, AT4G14450, MS1, CEL3, AT3G10120, PAHX, CSD2, AT4G30790,
AT5G55507, GPAT1, UBP1, AT1G50830, AT1G24000, ARIA, WRKY65, AT2G36792, AT3G49150, ABCI14, ROC5, AT1G13000, AT1G10750, AT5G57010, AT4G35720, AT3G54802, AT4G02160, RABG3B, AT4G35837, PROT2, SPL4, PATL2, GDU4, AT5G23830, AT2G45300,
YSL3, AT4G31640, ARF17, ERG28, ATECP31, AT1G54460, AT5G17190, AGL8, AT3G04600, EMB3144, AT1G53039, EMB3006, AT1G28305, AT2G18193, AT3G55650, AT1G61575, AT2G16990, AT4G01130, AT1G77890, EMB1467, AT5G12310, AT3G50120, PAB1, AT1G53010, EIF4A1,
PUM7, SHS1, AT4G38670, CERK1, TIM50, MBR2, DTA2, SPDS1, AT1G64760, AT4G12731, TRM28, BGLU16, GSTU10, AT5G40855, SPL8, AT4G16807, AT1G78940, AT5G41500, AGL41, AT5G06540, AT1G63730, AT5G38000, IDH-IV, AT3G04860, AT4G36840,
CIPK15, SHW1, MLP-300B, AT2G01210, AT1G33680, AAE17, NSP1, CYCA2;4, AT5G17570, GAD4, AT4G29070, AT1G75260, RALFL33, PLC1, AT1G72700, AT2G19010, AT2G32850, PUB13, SIGC, WHY1, AT5G61680, AT5G45790, AT5G23200, RGF5, SPA4,
AT5G08480, HB33, AT5G17080, AVA-P2, AT1G27250, AT3G22270, AT2G27360, AT3G18420, AT5G43960, AT4G17240, P4H2, AT3G14172, ckl5, SOL1, PKS2, AOX2, SNC4, GB1, LpxA, AT1G21327, AT5G19950, AT3G04000, KCO3, AT1G11370, AT5G59105,
SNOR37-2, AT4G21260, HSFA8, AT3G23955, AT1G66020, AT3G07540, AT1G03730, LCR41, AT4G18282, CYP76C5, AT5G22810, AT1G80690, CYP705A21, GTE7, AT1G27750, ERD7, ACR6, AGL61, AT5G57910, GATA1, AT2G03770, AT1G09400, OSH1, ADK, PLL4,
NAC041, AT4G39720, AT5G09460, CYCD3;1, J8, AT5G40860, CCP2, SYP73, HD1, AT2G34290, GH3.9, SDN2, BBX16, NFU1, AT1G06620, MIR166d, AER, OPT3, AT2G26030, AtS40-3, SCRM2, AT3G15460, RLK902, GRF3, AT3G24518,
AT5G16720, AT1G29800, LAG13, AT1G20570, PLDDELTA, AT5G23240, AT3G16530, AT3G06019, AT5G20181, PS1, AT5G02580, AT1G36095, DFC, AT4G36460, THY-1, AT4G02200, AT1G32030, PERK12, AT4G11550, NAC105, IRX6, AT3G03360, ACS11, DJ1A, XTH14,
AT1G74680, FRD3, AT3G13898, AT1G19880, AT4G01455, PHT4;2, BZIP25, AT2G32240, ERD6, AT2G36710, WHY3, AT3G47560, AT3G05936, AT4G16024, AT4G00890, AT2G21130, AT4G00910, CYP71B22, AT3G25660, AT3G16230, AT5G35960, AT5G36190, AT4G17565, FDH, AT1G07128,
PUB22, CSLA10, AT5G59360, AT5G12970, PIN6, AT2G05050, AT1G60610, AT4G24110, AT1G16680, AT5G47070, AT4G21910, TMT1, HMG2, RABA1i, AT2G33509, AT3G20966, AT5G27170, AT4G02620, AT3G59570, MS5, AT4G18280, SWEET1, AT4G35080, SHR, AGP17,
AT3G48550, AT5G24200, SHA, ABCC12, CP5, AT3G10930, AT1G23450, HDA14, PUM3, AT2G32650, AT2G24513, AT3G05570, GAPA-2, AT4G32620, AT2G28310, AT1G26470, CLE41, AT3G15420, AT4G35655, ARCK1, AT3G54570, KUF1, AT3G45160, AT5G26100, FBP7,
AT1G49790, MYR2, AT3G48480, DAG1, CYP721A1, AT4G16140, AT1G67325, AT1G33480, BLI, AT1G47390, AT5G16470, AT1G47317, CDT1, AT4G10750, RALFL26, AT1G33250, AT5G49800, MIR851, bZIP16, CKA3, DOF2, AT2G17530, MYB95, VLN4, ABIL2,
AT1G70480, AT1G09580, AT1G44790, AT1G68935, AT2G04910, BBX28, AT4G35335, BPC2, AT4G29920, AT5G12190, CYP71A25, CAND1, AT2G34530, AT3G56720, AT2G31820, AT3G06890, AT5G14495, AT4G18520, AT2G16881, NF-YA2, AT5G03668, AT4G19160, PRF1, AT1G67410, LBD22,
AT1G09645, WAK4, AT1G72890, MT2B, AT5G14850, AT4G37100, AT2G34238, AT2G11623, AT2G21860, RLP24, AT3G22090, KAT2, BGAL3, ABCE1, AT1G25500, DOT5, AT5G25265, AT3G61390, AT3G10185, AT4G37280, AT2G30300, AT3G60510, WRKY13, AT3G03790, AT1G16515,
AT5G23400, AT5G66930, AT1G68710, AT5G62900, AT2G25480, AT2G20722, AT5G48200, RHS8, AT1G68230, VAMP727, AT1G55546, AT2G36895, PRMT3, RAP2.4, AT1G77580, FLA10, AT1G29670, CYP81D5, IP5PII, KUP9, AT3G28330, MIR395d, AT5G10650, EMB2794, Cpn60beta3,
AT1G25530, AT1G24330, CBL10, AT2G40650, AT3G14840, MIR398a, AT3G45248, SIP4, AT5G23390, KRP6, SAP7, ELIP1, AL7, AT5G56520, AT5G17850, AT2G03780, AT3G20620, AT3G48840, AT4G31880, YUC9, CAM2, SWEET12, AT1G34560, AT5G64830, AT4G09930,
AT3G60680, AT1G06590, AT3G21410, NDB1, AAP3, AT4G22940, ADCL, AT3G62270, AT3G27420, AT1G01840, AT3G45810, PLP3a, AT4G39270, AT2G05920, AT4G28330, AT3G58630, LAS, SKOR, AT3G22540, AT3G42830, CCMH, SON1, AT5G24250, FH6, AT1G13570,
ABCG25, AT1G62030, WNK5, AT3G50780, LTL1, GLU2, AT5G07260, CYCB2;4, UFO, SOFL2, AT2G34340, AT5G67130, AT1G26590, AT2G25430, CWINV2, MIR167c, AT3G54410, AT4G01865, CYP709B3, AT5G49152, AT3G47050, AT3G61920, PAC1, ADNT1, AT3G07568,
AT2G45850, AT2G30160, AT4G22830, AT4G25600, AT4G18840, WIH1, AT4G04960, AT1G55390, IMPA-5, AT4G08460, AT1G29965, AT3G02120, SFGH, AT3G27860, AT4G20930, DXR, WRKY51, CRR6, LOL2, AT5G60610, DFL1, AT2G04865, AT1G78882, PPa2, AT1G30250,
AT3G02490, GATA3, KINESIN-13A, AT4G21895, AT1G12380, AT3G20260, AT3G17750, AT4G13030, AT4G22305, CASP1, SCL3, AT2G02890, AT5G57130, AT2G26860, emb1692, AT4G32750, ACL, AT5G65040, AT1G80520, GSL11, AT2G39790, AT4G10550, AT3G56760, AGO9, AT1G58420,
FRS12, AT5G41970, AT4G29570, AT5G40600, AT3G10760, KP1, PP2-B10, AT4G30670, AT3G03626, SUC5, AT5G54062, AT1G26550, TPR15, AT4G30500, AT1G11470, AT4G04320, AT1G62420, CHX18, AT3G16160, AT5G14910, GRF8, AT2G25780, AT2G36570, AT4G11120, MIR862,
AT3G57450, RAB28, AT2G25320, AT1G68070, AT5G07940, AT1G06710, AT3G30391, AT1G33050, MYB26, AT5G20600, AT1G77655, RCY1, AT4G36032, MP, AT1G36970, AT5G14370, AT4G08868, AT4G09500, AT1G60820, AT4G12580, AT5G35950, MAF4, CYP71B7, AT3G32180, AT5G17410,
AT5G45020, MTO3, bHLH11, APT4, AT2G40081, CPK20, AT5G43680, ABCC5, PHYE, AT5G38520, AT1G11950, AT5G23890, ARAB-1, STOMAGEN, VHA-A3, BSK5, AT3G01870, AT1G58090, AT2G30450, AT3G56540, AT4G37445, AT3G29036, AT2G24250, GL3, AT1G32470,
HDG1, UBC1, AT2G10965, IM, PPC1, AT1G68820, XYL4, CDC48, AT4G23730, AT2G33960, AT3G54740, ARLA1D, AGP9, AT3G15690, TPR10, AT5G55950, AT1G04990, AT1G13940, AT4G31740, AT3G45443, NAC024, AT2G29250, AT3G56408, AT1G11185, DRP4C,
CRF6, DFO, WRKY25, AT5G57330, VPS9B, AT3G60810, AT3G48180, RCE1, HSF3, AT3G52610, scpl14, AT1G61065, AT1G14910, AT4G15670, ATFP8, AT5G48240, AT2G31050, AT5G20390, AT1G05330, INT4, AT3G29170, AT3G17800, AT3G12180, AT3G16970, AT4G24420,
AT5G37795, AT2G30942, ATMYC1, BAP2, RHD4, SAC51, AT5G28010, AT5G02710, AT1G79020, KCS14, AT1G70150, AT2G28085, AT2G25650, AT4G18690, PGK1, AT3G27340, AT4G36550, AT2G02103, PAB4, SPS1, CESA9, AT1G07210, AT1G11970, HSP1, AT5G17470,
KICP-02, AT2G46100, AT1G17850, AT1G62840, CALS1, PSY1R, AT2G18940, AT1G77500, PAP25, AT1G70985, DGL, TAF4B, AT4G14020, MLP34, ATGP4, UMAMIT31, HK1, SLY2, TRM13, AT1G07476, AT3G11390, AT5G42504, AT4G38780, AT4G28690, AT5G55750,
PI4K GAMMA 4, RLP53, AT5G11140, AT3G62140, AT4G35070, AT5G46420, NSP5, ADF7, MES19, AT3G07450, SPK1, AT4G03260, AT2G21210, AT2G32210, AT1G31380, AT4G39360, AT5G44770, MIR395f, scpl39, ZAT11, AT5G67200, BPA1, NCRK, PARP1, ATG2,
AT2G40240, DTA4, AT5G07810, AT3G26820, AT4G01860, AT2G32190, AT5G62890, AT1G65483, AT3G31430, AT2G37150, CB5-E, EB1a, AT2G40520, AT3G62530, ABCB12, MYB56, ELF6, AT5G16285, AT2G12461, AT5G11470, GLYI8, AT5G23760, NG1, MIR157a, AT4G22165,
AT5G59770, MIR394b, MYB7, NdhL, AT2G36470, AT3G22620, ARA-2, AT3G15750, AT1G52820, LrgB, LYK3, HVA22A, AT3G51150, AT2G30984, AT2G46567, AT5G09820, AT1G48730, AT3G53190, NAC052, BGAL1, BLT, AT3G57780, AT2G06420, AT3G19360, AT5G41490,
AT2G37050, ABCC3, AT4G26470, AT2G21080, AT5G06125, AT2G41170, AT5G60150, AT5G64780, AT3G27325, AMI1, CRF12, AT1G66490, AT4G24060, AT5G01430, AT5G22530, AT3G04960, AT4G27350, AT1G29785, AT5G13100, MYB86, VPS28-2, AT4G14165, AT3G17155, AT5G64950, ABCG6,
CLE25, AT5G03130, PERK3, ACS, AT5G45190, SCPL45, AT3G52480, AT3G50665, AT5G28491, PAP29, AT5G06380, MYA2, TET6, AT5G01850, AT1G51805, AT3G30247, AT1G14330, GUT1, AT5G23360, PEN1, AT3G51990, AT1G27290, CID12, AT2G24230, AT4G14990,
SUVH5, AT3G62620, CXE12, AT4G24140, AT1G07580, AT2G04070, CYP72C1, AT5G58412, AT2G16960, ZAC, EXT3, CID3, AT2G26730, AT5G01380, SUS6, AT2G43795, AT2G32110, AT1G70120, NDL2, AT1G67190, AT1G16500, ERS, KNU, AT1G72950, AT5G44590,
AT4G38781, NPY4, AT4G00872, GLR2.7, TMAC2, HSL1, AT1G77145, HON5, PPCK1, AT3G61825, AT5G13090, ATHM3, PUP2, AT4G15700, AT1G30016, AT4G13530, AT1G32860, AT3G20557, RUL1, CYP38, AT4G10890, CARB, TRM9, AT1G29560, PAPS3,
AT5G62660, AT1G78860, AT5G39850, PEX22, AT2G42100, AT1G56080, AT5G63260, AT2G26511, PUX3, AT4G08967, AT5G54067, KNAT3, EMB1080, AT3G18900, AT3G44140, AT1G74840, scpl20, AT1G10050, AT4G05260, ARD3, AOX1C, AT1G28040, AT5G62560, AT3G58020, WRKY27,
AT3G25200, COP13, AT4G31250, AT5G15940, NCBP, EXO70H4, AT3G09380, AT2G39240, LCR69, HB20, chr31, MYB77, ACBP2, AT2G40250, AT1G13480, PWP2, AT1G52750, IREG1, AT4G14301, AT1G23700, AT2G47970, AT1G63520, GLTP3, DPMS3, VIIIA,
AT4G37550, GTL1, DL1C, TPS4, AT1G55960, NRP1, AT3G52580, AT4G27700, AT5G53592, AT4G33280, NUDX27, AT5G27140, AT1G29980, CKX6, AT5G38270, NAI1, BBX17, HLECRK, AT5G45920, LSH3, AT1G62350, HDA15, AT1G02740, AT4G30630, ESL1,
CPL5, AT3G48275, ACT9, BB, AT3G16330, AT5G11500, NAC046, AT5G49380, LCR30, G6PD2, AT1G26930, CNGC8, MYB63, GT13, MSL6, IDD7, AT3G06340, VGDH2, AT3G58890, AT1G12805, RABA1b, AMY3, AT5G07152, EPS1, AT1G27260,
ASE1, AT5G60190, AT4G19460, FBP, AT3G03510, AT1G70990, UMAMIT15, AT5G01732, AT5G67490, AT1G74140, AT3G54550, AT5G09720, PLA2-ALPHA, AT1G52342, NET1A, AT5G57060, DUF9, MYB37, AT3G28925, MAP65-7, PIN7, SAUR24, PHT1;3, UBP23, PPC2,
AT1G26790, ITPK4, AT4G39230, AT1G06210, AT3G59240, AT5G26620, AT4G32000, CPK13, NAT8, AT4G34880, SNOR95, AT4G05220, WRKY59, AT3G09800, SFH3, AT3G28580, STR18, HBP1, AT1G33475, AT5G53500, AT3G21610, AT4G36170, AT1G78820, AT3G47400, RALFL13,
AT1G28580, AT1G13607, NFU4, NIP5;1, AT1G31772, AT3G22072, G6PD1, GulLO3, SLAH2, AT3G22850, AT3G58440, MYB62, BZS1, TAF2, AT4G23390, AT3G20885, MES3, AT1G76610, AT4G18110, AT4G38250, PXY, AT3G63070, AT3G46880, EDL3, AT2G30890,
IDH2, AT3G49800, NIK3, XTH9, REM22, AT4G14120, AT5G40460, AT3G47070, APG9, AT1G32740, AT4G11950, AT1G22440, AT5G07330, MES7, AT4G29590, AT5G53742, UDG4, NGA4, AT5G64341, AT3G20490, WIH2, RAP2.2, GLB1, SHB, AT3G30345,
BAN, AT4G13450, AT1G05790, AT5G38212, AT2G26230, REV3, UBA1A, AT4G32930, NAC045, AT4G15140, AT4G12850, AT5G38310, AT3G22510, AT3G63450, PUX4, CSDP1, AT5G03440, CEL2, ATPMEPCRD, AT2G31345, FAB1C, HL, AT1G51300, ABCA7, AT4G30090,
AT2G05720, AT4G09462, AT4G36560, AT4G33900, AT4G11690, AT1G71695, HGO, AT5G66820, AT1G70780, AT5G02670, AT4G28260, BAM2, AT4G16080, EDF3, TOM20-3, SAP18, BBX8, AT5G66440, AT2G32710, AT1G79520, ZPR1, PYR4, AT2G28080, AT1G43624, ACA2,
EDA16, GSTU13, AT3G22870, OFP17, AT5G50290, AT4G26390, AT5G41690, AT4G04200, AT3G15359, AT4G23050, AT4G11440, ROPGEF13, AT1G76620, AT1G14490, HVA22H, GAPCP-1, AT5G13370, MIR776, AT5G27530, ELIP2, GASA3, AT3G21330, RMA2, AT3G24517, AT3G46875,
QRT3, AT3G21338, NAP, AT4G18440, AGG3, RABA1c, AT5G46080, AT5G66535, AT1G15930, AT4G33700, KT1, XIP1, AT5G10590, AT1G17200, IPP2, PCR11, ACS7, AT1G51970, HAP8, AT5G51920, AT3G13910, AT5G17270, AT2G14045, AT5G48660, AT5G55530,
GATA15, AT1G48830, AT1G21528, AT1G01830, EMB3123, AT2G18400, AT4G19360, AT1G12490, TY1, AT1G18470, AT2G44210, ANAC087, MIR831, CK1, AAC2, AT4G39985, AT5G39490, PHIP1, XIK, AT4G08990, AT3G57250, AT1G11730, AT2G47960, AT5G03640, AT2G30690,
AT3G58640, AT5G37730, AT1G65032, AT2G27270, AT5G14090, AT3G03726, CYP71A13, AT5G01950, GRP16, AT1G15330, AT4G32970, AT5G49050, AP3, SETH6, NAC103, LPP4, AT3G13000, AT1G20967, AT4G23720, BRIZ1, AT5G52840, LTI30, ETFALPHA, AT1G05170, AT1G49230,
AT1G51480, AT5G15265, ATK2, AT4G16680, SPA3, AT5G17847, AT1G14770, AT2G15325, AT2G47210, RABA2c, AT4G26675, DGR1, TIR1, AT2G03630, EDA21, AT2G28870, AT5G36001, AT3G57700, AT1G53040, WNK7, AT4G22285, AT4G22060, AT1G15350, AT5G44565, AT4G26410,
CLPB4, AT3G46690, IRX1, AT2G46460, AT5G52030, GATL10, AT5G24570, AT1G29310, AT1G17230, GRI, AT5G45320, ERD10, DUR3, AT2G13690, ARF9, AT1G69910, AT4G17350, AT5G60650, AT4G23930, AT1G54310, AT5G24220, SIAR1, EXPA14, AT3G12965, AT5G09390,
PRK4, AT2G27340, DPA, MSI1, AT4G00880, AT1G05340, RAX2, AT1G53785, AT2G07280, AT5G59830, AT2G16250, Cpn60beta2, AT3G23910, AT4G39970, AT4G29620, AT3G14250, AT5G12900, NAC020, AT3G04350, AT5G50860, AT5G41380, ALG12, AT3G58290, UVR3, ABO3,
AT1G06020, AT1G28500, AT5G16610, AT4G27620, AT5G15950, AT1G77750, AT5G24240, AT1G73660, DABB1, TRB2, AT3G04855, AT5G40000, AT3G45630, FIM1, AT2G22730, AT3G50420, AT3G45460, AT3G54440, ACBP1, AT3G10330, AT1G70740, BBX19, AT3G20640, GER3, AT4G40045,
AT3G16180, AT3G45420, AT1G80133, AT3G03700, ABCC13, AT1G49210, SWEETIE, AT3G11830, UGT76C2, AT4G19440, RUXF, AT5G60090, AT2G17650, BRL3, SOS3, ARO1, CYP72A14, NF-YA8, AT3G50350, AT4G34220, AT4G19970, NHL25, AT5G14390, DI21, RGLG2,
TOC120, MSP2, CSN5A, AT1G26610, sks13, AT3G09500, AT4G25870, HXK3, AT2G26050, SUVR2, AT1G02080, AT3G56460, SK6, MYB0, MLP423, AUG2, AT5G45440, IQD18, AT1G24577, NF-YC7, AT5G10700, GLR3.6, BZIP9, MYB113, AT2G22941,
AT1G06149, AT4G27880, XCP1, AT5G06490, AT4G28430, AT4G10480, AT1G49580, AT1G24130, ENODL15, AT3G02910, AT5G24750, AT4G31000, AT1G64561, AT3G29050, ERF1-3, MIR169a, AT1G45170, ERD1, AT5G61520, B120, CBF4, AT1G53430, AT4G05250, AT5G43403, AT3G18180,
WVD2, UPB1, IPS1, AT1G06900, EDA12, DSI-1VOC, ASHH1, YLS9, AT4G22505, AT2G27140, AT2G01970, TTA2, LCR66, AT2G40350, AT1G17960, AT4G11790, AT1G66720, AT3G50710, ATMAK3, ATCHX1, EDA14, AT1G06340, EMB1865, AT4G29950, PDIL1-5,
AT3G07510, FLA17, DGK5, MYB41, AT1G33790, CLPR4, SDR5, AT3G18950, AT3G24110, AT4G22310, AT5G43230, AT5G61530, AT5G12460, AT5G37220, AT1G80140, AT5G05830, scpl41, AT5G10460, MCA1, AT5G05890, AT3G53560, UGE3, AT1G54850, AT1G51405, AT3G26020,
AT3G55350, GulLO6, AT5G05530, AT5G53420, AT1G80450, AT3G18773, AT5G25050, AT3G06435, AT3G03350, AT4G30770, AT5G66600, AT1G11210, AT5G17960, AT1G74410, AT5G18900, AT1G78880, AT5G56920, AT1G07480, BZO1, AT4G01290, AT2G35585, ILP1, AT1G11925, AT1G48840, AT1G23030,
AT3G02480, GRXC1, BG1, AT5G56710, AT4G19950, AT5G03180, AT1G69170, SAP130a, EXO, CYP705A25, AT4G22280, AT3G46300, TRFL6, AT4G12334, WRKY8, GH9B8, BGLU6, AT3G57830, RCAR1, AT2G44940, AT3G22520, AT1G30430, TOC132, AT4G14480, AT3G01175,
AT2G42080, NRT1.9, AT4G26810, FAC1, UBQ1, AT4G32140, TAS3b, AT1G61320, AT5G48020, MLH1, AT5G18130, COI1, AT3G20730, LACS8, SCL30, IRT3, AT4G28300, OFP6, AT2G22482, AT5G50070, WAVE2, AT1G65010, AT1G65160, AtRZ-1b, FAD2,
XERO1, AT3G49820, EBS3, AT2G42560, AT5G06060, LCR40, AT1G71020, AT5G51795, AT4G31290, AT4G37180, TBL22, AT5G17233, AT1G62160, ZFP7, UGT71B5, NAC028, HSP60, AT2G07042, AT4G24970, AT2G36550, AT2G26440, AT5G24000, AT3G52520, EDE1, MEE62,
SLY1, ATBET12, PTAC18, MINE1, AT5G10580, AT1G14600, CYP86A2, AT5G59050, GSTL2, APS3, AT1G56385, AT5G64401, AT1G78450, AT4G25980, MOB1-like, AT5G60530, KNAT4, ROP1, AT3G43220, WRKY28, AT1G26270, AT3G60320, AT1G10980, AT5G37710, AT4G04460,
LBD7, PEN3, AT3G25610, CUL2, AT3G23170, AT2G38510, AT5G55856, AT1G63720, AT2G19080, AT2G03930, AT5G59540, AT4G23870, GSL1, AT5G14150, AT3G60080, AT5G21910, ECT9, FBW2, AT2G20320, AGL90, SIR, AT2G01275, PGL5, AT1G53625, PUP19,
AT1G73510, AT1G03370, PHT1;8, AT3G44160, AT4G26710, AT1G70870, HAG2, AT2G23680, AT2G44670, AT2G30620, SPDS2, AT5G46710, LCR33, VLN2, AT5G51800, AT1G71680, AT3G49115, AT3G11680, AT1G28710, AT2G35880, AT1G70185, AT5G44582, GLK2, MAPKKK6, AT3G63003,
ASA1, HMGS, sks11, AT5G22490, COL2, AT1G69660, AT1G15860, AT5G41760, ATLP-1, AGG2, AT4G04980, AT4G39630, AT4G16770, AT2G10940, AT3G30280, AT1G50100, AGL55, AT5G10310, PFA-DSP2, AT2G32785, WRKY32, MAPKKK5, AT5G41060, CUL3B, MIR160b,
FMO GS-OX5, AT5G43210, AT1G19330, APK2B, AT3G46220, GPX2, AT2G13450, D6PKL1, LOG5, AT2G24300, AT1G66173, AT4G19550, XTH29, AT1G11960, ZIGA4, ARABIDILLO-2, AT3G33530, EMB2752, FUT11, AT3G11690, AT1G33900, XYP2, OASB, emb2742, AT1G22460,
HCA2, RLP52, AT2G42700, AT1G13920, HAP6, AT5G46970, PRMT6, SBI1, ABCG26, AT3G05545, MYB99, AT4G29270, AT5G09850, AT3G13820, AT5G56960, AT5G05220, CDPK9, AT4G09340, GUS2, AT5G06043, RTFL6, AT1G78530, CSN6B, AT5G09461, AT5G18950,
GIP2, CRK19, AT2G03270, ATL3, bbx23, AT3G61898, AT3G46110, AT2G41840, AT4G08270, AT3G15380, AT1G20690, TRB3, DREB19, AT5G40710, AT1G13605, AT2G22900, GA2OX4, MEE8, EDA35, AT5G66500, ADR1, AT1G54790, AT2G15830, AT1G16810, GAE6,
ACA11, AT3G23930, AT1G06550, AT1G15030, AT3G63340, AT5G06470, AT1G56320, AT3G47980, AT5G49410, ATA27, ATSK12, AT5G28920, AT3G60980, ACT1, AT2G18910, APRL7, LRL1, AT4G40000, MIR396a, AT2G38920, NAC073, CRR4, AT3G50230, AT5G45540, LUG,
POK1, GSTF3, AT3G29034, NRPD2B, iPGAM1, AT1G35350, AT1G60010, PSRP2, AT4G38010, MYB107, AT5G53780, AT5G50900, AT2G02870, AT3G13700, AT3G59880, AT1G58400, VTE5, AT1G63470, AT4G39170, HB1, EC1.3, AT2G19440, FRA1, AT2G39400, ABCB6,
AT5G23350, AT2G14830, GMI1, AT1G73780, AtIPCS1, AT4G01671, AT3G59680, MES16, AT5G66370, LBD15, ESP1, AT4G38050, STY17, SYP42, AT5G49320, AT5G63520, AT2G22230, AT3G06590, AT3G17400, AT5G43790, AT5G26330, PGDH, BGLU36, AT1G75800, AT2G04045,
AT1G08125, AT4G03120, IAA11, emb1129, FTSH8, RFL1, CBSX5, AT3G56510, CIPK2, GDPD4, PIP1C, AT5G44080, AT2G25790, HMGB6, sks18, AT5G65575, AT4G08097, AT1G73066, ICME-LIKE1, AT2G05510, GATA14, AT1G08050, AT5G65600, WRKY20, AT2G19572,
AT3G54200, AT3G02070, AT5G50090, IPT7, AT5G57840, PTR1, AT1G47570, AT5G25490, AQI, AT5G28400, AT5G53750, AT4G16165, AT5G53800, AT1G51355, CSLB03, AT5G47180, AT5G57710, AT3G56520, CYP71B28, AT5G10290, AT2G40500, AT1G80620, AT2G15280, AT5G48640, AT5G61560,
AT5G55270, AT3G13770, AT3G52360, AT4G38340, NRPD1A, TIM17-2, AT1G21740, PSBP-1, AT3G09510, A/N-InvB, RR20, AT5G40250, AT4G02800, AT4G12735, AT1G03320, AT5G21970, AT1G07300, TCP1, RTFL3, CRF11, AT5G19875, PGR3, LACS3, AT1G55660, AT1G72600,
AT1G72220, AT4G19150, AT4G00893, FWA, DPB, AT3G57640, AT3G25090, AT1G35290, AT4G05523, AT1G27752, AT4G20095, AT1G56418, AT2G24310, AT4G16090, UMAMIT23, ALB3, AT4G24300, AT1G78250, EMB3113, ERF9, WRKY66, AT3G22810, MIR167a, AT2G10537, AT4G08740,
MAP65-2, AT4G22790, AT4G12150, TRM31, AT1G79780, AT5G26280, CLT1, AT4G17650, ATAF2, AT4G19080, OXP1, SINAT2, AT2G31370, AT1G24320, AT1G27690, AT2G38830, AT1G31875, AT1G71828, AT1G15002, AT2G05294, PP2-A10, AT5G52070, AT3G01060, AHL22, AT2G03410,
AT5G56120, CASP3, ACT12, AT1G49032, AT3G58690, AT1G18530, ERD2, AT5G23170, AT1G52360, AT4G26580, AT4G31240, AT5G28620, SAUR36, AT5G09345, AT5G67140, BON2, AT3G16880, AT5G47190, AT2G26720, MYB80, AT4G34630, AT2G27090, AT4G21215, AT2G27505, AT1G70030,
AT2G46060, MEE9, HTA6, AT4G18630, HB53, AT3G32160, AT1G07473, AT4G28290, AT1G62880, Hsp70-2, ARA4, MRLK, AT5G18245, AT1G21960, CAM8, AT1G77290, bHLH121, AT1G16650, CLE8, ARF4, AT5G57181, SBT4.12, AT2G28810, BZR1, SUT4
